Gene set: DG(22:5n3/0:0/22:5n3)
Species: Homo sapiens
Database: Harmonizome dataset HMDB Metabolites of Enzymes
Link: http://www.hmdb.ca/metabolites/HMDB56384
Set type: metabolite
Association: protein-metabolite associations by manual literature curation
Measurement: association by literature curation

Genes (108):
AGK, AKAP13, ARAF, ARHGAP29, ARHGAP45, ARHGEF2, ARHGEF28, AWAT1, AWAT2, BRAF, CDC42BPA, CDC42BPB, CDC42BPG, CDIPT, CDS1, CDS2, CEL, CHPT1, CIT, DAGLA, DAGLB, DEF8, DGAT1, DGAT2, DGAT2L6,
DGKA, DGKB, DGKD, DGKE, DGKG, DGKH, DGKI, DGKK, DGKQ, GAL3ST1, GMIP, KSR1, KSR2, LIPC, LIPE, LIPF, LIPG, LPL, MOGAT1, MOGAT2, MOGAT3, MYO9B, PCYT1A, PGS1, PITPNM1,
PLCB1, PLCB2, PLCB3, PLCB4, PLCD1, PLCD3, PLCD4, PLCE1, PLCG1, PLCG2, PLCH1, PLCH2, PLCZ1, PLEKHM1, PLEKHM3, PLPP1, PLPP2, PLPP3, PNLIP, PNLIPRP1, PNLIPRP2, PNLIPRP3, PNPLA2, PNPLA3, PNPLA4,
PRKCA, PRKCB, PRKCD, PRKCE, PRKCG, PRKCH, PRKCI, PRKCQ, PRKCZ, PRKD1, PRKD2, PRKD3, RAF1, RAPGEF2, RASGRP1, RASGRP2, RASGRP4, RASSF1, ROCK1, ROCK2, SGMS1, SGMS2, SLC27A1, STAC3, TNS2,
TRPC3, TRPC6, TRPC7, UNC13A, UNC13B, UNC13C, VAV2, VAV3
